# PARN

Organism: Homo sapiens
Source: miEAA, miRTarBase mature

microRNAs (9):
hsa-miR-124-3p, hsa-miR-192-5p, hsa-miR-215-5p, hsa-miR-376a-2-5p, hsa-miR-377-3p, hsa-miR-507, hsa-miR-521, hsa-miR-557, hsa-miR-8485
